Organism: Homo sapiens
Source: MSigDB 2026.2.Hs, KEGG MEDICUS pathways

Members (11):
PLCB1 PRKCG TRPC3 PLCB4 ITPR2 GRM1 PLCB3 ITPR1 PLCB2 ITPR3 GNAQ

Set: KEGG_MEDICUS_VARIANT_MUTATION_INACTIVATED_PRKCG_TO_MGLUR1_TRPC3_SIGNALING_PATHWAY
Pathway Definition from KEGG: Glutamate -> GRM1 -> GNAQ -> PLCB -> IP3 -> ITPR -> Ca2+ -> PRKCG* // TRPC3. Mutation-inactivated PRKCG to mGluR1-TRPC3 signaling pathway. Pathway ID: N00955. Pathway type: Variant. Pathway class: nt06462 Spinocerebellar ataxia.
Exact source: N00955
